# p45

Organism: Homo sapiens
Source: Harmonizome dataset GeneRIF Biological Term Annotations
Set type: biological term
Association: gene-biological term associations from literature-supported statements describing functions of genes
Measurement: association by literature curation

Genes (9):
ATXN3 CD38 HNRNPD IL1B ITGA4 NFE2 NFE2L2 NGFR PSMC5
